Organism: Homo sapiens
Source: miEAA, miRTarBase mature

microRNAs (31):
- hsa-miR-1229-3p
- hsa-miR-132-3p
- hsa-miR-138-5p
- hsa-miR-212-3p
- hsa-miR-26a-5p
- hsa-miR-3154
- hsa-miR-3179
- hsa-miR-3202
- hsa-miR-320a-3p
- hsa-miR-324-3p
- hsa-miR-378a-3p
- hsa-miR-425-3p
- hsa-miR-4271
- hsa-miR-4434
- hsa-miR-4516
- hsa-miR-4725-3p
- hsa-miR-4747-5p
- hsa-miR-484
- hsa-miR-5196-5p
- hsa-miR-5703
- hsa-miR-605-5p
- hsa-miR-6732-5p
- hsa-miR-6760-5p
- hsa-miR-6770-5p
- hsa-miR-6780b-5p
- hsa-miR-6783-5p
- hsa-miR-6798-5p
- hsa-miR-6835-5p
- hsa-miR-6873-5p
- hsa-miR-6878-5p
- hsa-miR-7515

microRNA set: KDM5C
